maturation of 5.8S rRNA
Homo sapiens, Harmonizome dataset GO Biological Process Annotations 2025

Any process involved in the maturation of a precursor 5.8S ribosomal RNA (rRNA) molecule into a mature 5.8S rRNA molecule. (Gene Ontology, GO_0000460)

Link: http://amigo.geneontology.org/amigo/term/GO:0000460
Set type: biological process
Association: gene-biological process associations from curated gene annotations
Measurement: association by literature curation

Genes (18):
FTSJ3 RRP15 PRKDC MPHOSPH6 PES1 URB1 EXOSC10 RPF1 NOL9 C1D NSA2 EIF6 MTREX ERI1 MAK16 LAS1L WDR12 EXOSC4
